# spindle

Organism: Dictyostelium discoideum
Source: Gene Ontology annotations
Aspect: cellular component
Evidence codes: IBA biological aspect of ancestor; IDA direct assay; IEA electronic annotation

The array of microtubules and associated molecules that forms between opposite poles of a eukaryotic cell during mitosis or meiosis and serves to move the duplicated chromosomes apart.

Genes annotated directly (6):
- DDB_G0280249 (hypothetical protein): is active in, IBA | located in, IDA PMID:26298292
- DDB_G0284219 (hypothetical protein): is active in, IBA
- DDB_G0287165 (AAA ATPase domain-containing protein): is active in, IBA | located in, IEA
- eb1 (microtubule-associated protein EB1): part of, IDA PMID:12134070
- kif12 (kinesin family member 12): colocalizes with, IDA PMID:15546981 | located in, IEA
- tubC (gamma tubulin): is active in, IBA

Genes annotated directly: located in, IEA (12):
- bub2 (RabGAP/TBC domain-containing protein)
- clasp (CLIP-associating protein)
- DDB_G0280205 (hypothetical protein)
- DDB_G0281111 (hypothetical protein)
- DDB_G0289161 (hypothetical protein)
- DDB_G0295733 (thioesterase superfamily protein)
- fam96B (DUF59 family protein)
- icpA (inner centromere protein, ARK binding region family protein)
- kif2 (kinesin family member 2)
- lis1 (WD40 repeat-containing protein)
- sbds (Shwachman-Bodian-Diamond syndrome protein)
- svkA (STE20 family protein kinase)

Further genes annotated to more specific terms (30):
- aurK (Aurora family protein kinase)
- cdk5 (CDK family protein kinase)
- corA (WD-40 repeat-containing protein)
- ctxA (actin binding protein)
- cycB (G2/M-specific cyclinB)
- DDB_G0267918 (hypothetical protein)
- DDB_G0270150 (centrosomal protein 103 kDa)
- DDB_G0276805 (hypothetical protein)
- DDB_G0277133 (SNF7 family protein)
- DDB_G0278793 (hypothetical protein)
- DDB_G0278903 (hypothetical protein)
- DDB_G0282851 (hypothetical protein)
- DDB_G0283111 (centrosomal protein 75 kDa)
- DDB_G0285313 (hypothetical protein)
- DDB_G0286713 (hypothetical protein)
- DDB_G0290325 (hypothetical protein)
- gskA (GSK family protein kinase)
- kif10 (kinesin family member 10)
- kif11 (kinesin family member 11)
- kif13 (kinesin family member 13)
- mad1 (mitotic spindle assembly checkpoint protein 1)
- mtaA (XMAP215 family protein)
- myoC (class I myosin)
- myoD (class I myosin)
- ndrA (NDR family protein kinase)
- nup93 (nucleoporin 93)
- plk (polo family protein kinase)
- spc97 (spindle pole body component 97)
- spc98 (spindle pole body component 98)
- tacc1 (transforming acidic coiled-coil-containing protein)

Identifier: GO:0005819
Parent terms: is a intracellular membraneless organelle; part of microtubule cytoskeleton
Child terms with annotated genes: spindle pole (21); aster (2); spindle microtubule (11); spindle midzone (9); mitotic spindle (22)
